tricarboxylic acid transmembrane transport
Sus scrofa, Gene Ontology annotations

The process in which a tricarboxylic acid is transported across a membrane.

Identifier: GO:0035674
Synonyms: tricarboxylic acid membrane transport
Parent terms: is a tricarboxylic acid transport; is a carboxylic acid transmembrane transport
Child terms with annotated genes: mitochondrial tricarboxylic acid transmembrane transport (1)
Aspect: biological process
Evidence codes: IEA electronic annotation

Genes annotated directly (1):
- SLC13A5 (solute carrier family 13 member 5): involved in, IEA

Further genes annotated to more specific terms (1):
- SLC25A1 (solute carrier family 25 member 1)
